# PMC9530161-41419 2022 5296 MOESM2 ESM.xlsx-Tab10 KDM5C-KD-up-DKD-rescued-Table 10 Up-regulated Genes In KDM5C-KD And Rescued Genes In DKD

Organism: Homo sapiens
Source: Enrichr library Rummagene signatures
Set type: gene sets mined from supplementary tables of open-access papers
Resource: https://rummagene.com/

Labelled up (338):
ABAT, AIG1, AK5, ANK2, ANKFN1, ANTKMT, ANXA10, APBA2, APOC1, APOLD1, ARHGAP28, ARHGAP40, ASF1A, ATOH8, ATP9A, B3GNT3, B3GNT9, BATF, BICDL1, C1QL1, C2, CASP1, CASP4, CASP5, CATSPER1,
CBLB, CCBE1, CCDC148, CCR7, CD177, CDH2, CDK14, CEACAM1, CEACAM3, CEACAM4, CEACAM5, CEACAM6, CEACAM7, CENPW, CEP126, CES4A, CFAP300, CGN, CITED2, CLDN3, CNKSR1, COL11A1, COX6B2, COX7B2, CPA4,
CPNE5, CRB3, CRYBG2, CSPG4, CT55, CYP11A1, CYRIA, CYSTM1, DAPK1, DDO, DDT, DDTL, DEPDC1B, DHCR24, DIO2, DLX3, DMD, DOCK10, DPP4, EEF2KMT, EFCAB10, EID2B, EIF2AK3, EMX1, ERI2,
EVA1B, EYA4, F2RL1, FAM81A, FAM86B1, FAM86B2, FBXL16, FERMT3, FGF1, FHL1, FILIP1, FOLR1, FOLR2, FOLR3, FOXO3, FRMPD4, FST, FUCA2, GABRA3, GABRE, GCH1, GDF15, GDPD5, GJA1, GMFG,
GNG4, GNGT2, GOLGA7B, GPCPD1, GPNMB, GSTO2, GYPC, H3C13, H3C14, H3C15, HBE1, HCLS1, HENMT1, HES7, HHAT, HIP1, HKDC1, HOGA1, HOXD3, HSD17B2, HSPB8, ID3, IFT38, IL18, IL6R,
INKA2, IQCK, IRX1, IRX5, ITGA7, ITGB3, KBTBD11, KLF5, KLF9, KLHL29, KRT81, L3HYPDH, LAMA1, LARGE1, LBP, LETM2, LHFPL4, LPAR5, LPCAT1, LY6K, MAGEA1, MAGEA10, MAGEA11, MAGEA12, MAGEA2,
MAGEA2B, MAGEA3, MAGEA4, MAGEA6, MAGEA8, MAGEA9, MAGEA9B, MAGEC2, MAN1C1, MAOA, MAP6, MAPRE3, MARVELD2, MCAM, MDGA1, MEIS3, MEIS3P1, MEIS3P2, MEST, MID2, MISP, MITF, MMP28, MOB3B, MOSPD1,
MOXD1, MPZ, MSX2, MT1X, MT2A, MTM1, MTUS1, MYH14, MYLK, MYO1D, MYPN, NAGPA, NAV2, NHLRC1, NPM2, NPPB, NPR1, NRIP1, NRXN3, NTF3, NUPR1, NXF3, OAS1, OR51B4, OSTM1,
P3H3, PAG1, PBX1, PCDH7, PCNX4, PDE1C, PDZK1, PDZK1P1, PEG10, PEX11G, PHLDA3, PHOSPHO1, PKIB, PKIG, PLCE1, PLIN2, PLSCR4, PMP22, PON3, PPME1, PPP1R1C, PRKCH, PRR22, PSG1, PSG3,
PSG4, PSG6, PSG7, PSG8, PSG9, PTPN6, PTPRQ, PTPRR, PVR, RALA, RASEF, RASGRP3, RBM20, RELN, RFLNB, RGN, RNF223, RSPH3, SACK1H, SBSN, SCARA3, SCIN, SDR42E1, SELPLG, SEMA3D,
SEMA3E, SGF29, SH2B2, SLAMF7, SLC16A12, SLC22A23, SLC33A2, SLCO2A1, SNAPC1, SNCG, SNN, SNX10, SP110, SP140, SP140L, SPOCK1, SRGN, SSX1, SSX2, SSX2B, SSX3, SSX4, SSX4B, SSX5, SSX6P,
SSX7, SSX8P, SSX9P, ST14, ST6GAL1, STC2, STX11, STX3, SULT1A1, SULT1A2, SULT1A3, SULT1A4, SULT1C2, SUN3, SUSD1, SYBU, SYNGR3, SYTL2, TENM1, TENM3, THRB, THSD7B, TLL1, TMC8, TMEM139,
TMEM144, TMEM154, TMEM160, TMEM184A, TMEM238, TMEM98, TMLHE, TOX, TPPP3, TRIM59, TRIM61, TSC22D2, TSPYL5, UCN, ULBP1, ULBP2, ULBP3, ULK2, UPP1, UQCC1, VASN, VCAN, WASF1, WDR72, WWOX,
ZDHHC14, ZG16B, ZNF267, ZNF334, ZNF486, ZNF506, ZNF585A, ZNF585B, ZNF679, ZNF704, ZNF722, ZNF735, ZP3

Study: PMC9530161
